Gene set: ige immunoglobulin complex
Species: Homo sapiens
Database: Harmonizome dataset COMPARTMENTS Text-mining Protein Localization Evidence Scores
Description: A protein complex composed of two identical immunoglobulin heavy chains of the IgE isotype and two identical immunoglobulin light chains, held together by disulfide bonds. An IgE immunoglobulin complex may be embedded in the plasma membrane or present in the extracellular space, in mucosal areas or other tissues, or circulating in the blood or lymph. (Gene Ontology, GO_0071742)
Set type: cellular component
Association: protein-cellular component associations from automated text-mining of biomedical literature
Measurement: association by text-mining

Genes (53):
- C4B (complement C4B (Chido/Rodgers blood group))
- CD79A (CD79a molecule)
- IL4 (interleukin 4)
- FCER2 (Fc epsilon receptor II)
- FCER1A (Fc epsilon receptor Ia)
- TPT1 (tumor protein, translationally-controlled 1)
- IGHE (immunoglobulin heavy constant epsilon)
- EPX (eosinophil peroxidase)
- ZBTB48 (zinc finger and BTB domain containing 48)
- CLC (Charcot-Leyden crystal galectin)
- CD40 (CD40 molecule)
- HDX (highly divergent homeobox)
- PLVAP (plasmalemma vesicle associated protein)
- CD58 (CD58 molecule)
- CD63 (CD63 molecule)
- RNASE3 (ribonuclease A family member 3)
- IL33 (interleukin 33)
- C5AR1 (complement C5a receptor 1)
- CD19 (CD19 molecule)
- ADORA3 (adenosine A3 receptor)
- CMA1 (chymase 1)
- CD9 (CD9 molecule)
- BCR (BCR activator of RhoGEF and GTPase)
- CCL3 (C-C motif chemokine ligand 3)
- NPTN (neuroplastin)
- TES (testin LIM domain protein)
- CD2 (CD2 molecule)
- CCL2 (C-C motif chemokine ligand 2)
- CX3CR1 (C-X3-C motif chemokine receptor 1)
- CD38 (CD38 molecule)
- DYNLT1 (dynein light chain Tctex-type 1)
- CD4 (CD4 molecule)
- TLR1 (toll like receptor 1)
- IL2 (interleukin 2)
- ID2 (inhibitor of DNA binding 2)
- PAX5 (paired box 5)
- DCT (dopachrome tautomerase)
- CD79B (CD79b molecule)
- ALB (albumin)
- NELFCD (negative elongation factor complex member C/D)
- AICDA (activation induced cytidine deaminase)
- IL5 (interleukin 5)
- CD209 (CD209 molecule)
- FLT3 (fms related receptor tyrosine kinase 3)
- CD33 (CD33 molecule)
- RXRA (retinoid X receptor alpha)
- PTGDS (prostaglandin D2 synthase)
- CSF2 (colony stimulating factor 2)
- ITGAM (integrin subunit alpha M)
- CCR2 (C-C motif chemokine receptor 2)
- MRC1 (mannose receptor C-type 1)
- CNTF (ciliary neurotrophic factor)
- ITGAL (integrin subunit alpha L)
